R 59-022
Homo sapiens, Probes & Drugs

Targets (14):
- TSHR (thyroid stimulating hormone receptor): biochemical pActivity 5.7
- ALOX15 (arachidonate 15-lipoxygenase): biochemical pActivity 4.8
- ALDH1A1 (aldehyde dehydrogenase 1 family member A1): biochemical pActivity 4.4
- CYP2D6 (cytochrome P450 family 2 subfamily D member 6 (gene/pseudogene)): biochemical pActivity 5.1
- PTPN11 (protein tyrosine phosphatase non-receptor type 11): biochemical pActivity 6.5
- LEF: biochemical pActivity 5.0
- CYP2C19 (cytochrome P450 family 2 subfamily C member 19): biochemical pActivity 4.8
- CYP2C9 (cytochrome P450 family 2 subfamily C member 9): biochemical pActivity 4.5
- DGKA (diacylglycerol kinase alpha): biochemical pActivity 4.64; cellular pActivity 5.06
- LMNA (lamin A/C): biochemical pActivity 4.75
- HSD17B10 (hydroxysteroid 17-beta dehydrogenase 10): biochemical pActivity 4.45
- MAPT (microtubule associated protein tau): biochemical pActivity 4.6
- KDM4E (lysine demethylase 4E): biochemical pActivity 4.97
- TP53 (tumor protein p53): biochemical pActivity 4.5
